# ZIC1 (Zic family zinc finger 1)

Organism: Homo sapiens
Source: RegNetwork

Targets (4):
TLCD3A, JUND, EIF3M, BCL2L13
